Gene list: CHiP ZIC3-20872845
Species: Mus musculus
Database: Enrichr library ESCAPE
Study: PMID:20872845
Set type: gene sets from embryonic stem cell studies: binding targets, perturbation responses, interactions and screen hits
Resource: http://www.maayanlab.net/ESCAPE/

Genes (361):
Hnrnpm, Tfrc, Dcaf11, Pdpn, Hcn1, Ubl3, Phc1, Snurf, Ror1, Fbxl15, Tdrd3, Otop1, Ldhb, Tle4, Dag1, Rnf182, Isl1, Neurog3, Asxl1, 9430078G10Rik, Trp53, Nherf1, Abi3, Rtn4, Grb2,
Stc2, Kctd12, Ppia, Rhpn2, Cripto, Plin3, Skor1, Zdhhc6, MMU-MIR-106A, Kat7, Wiz, Zscan10, Mterf3, Clybl, Mov10, Zcrb1, Chi3l1, Jmjd4, Gzf1, Ano6, Cep70, Liph, Fcho2, Cst3, Slc7a3,
Hnrnph1, Stmn1, Max, Frs2, Sema6a, Spry2, Irf1, Mcl1, Gad2, Spata24, Hes7, Lama1, Sall2, Smtnl2, Colec12, Ifitm2, Kif23, Nab2, Cd248, Fgf23, Mxi1, Socs1, Slc43a2, Zbtb45, Nid2,
Sox2, Ddx25, Rdx, Frzb, Rif1, Smad6, Ephx2, Tdp2, Dennd2c, Lrrc1, Tfap2c, Lhx1, 2410137M14Rik, Ggnbp2, Mmp25, Acp6, Hs6st2, Zbtb25, Reep5, Ndel1, Stk35, Macroh2a2, Trp53bp1, Grm8, Rgl2,
Eif4b, Reep3, Prdm4, Dpf3, Tfe3, Vrk1, Hexb, Rimbp3, Ddah2, Alg14, Alg13, Actn1, Hnrnpll, Atg2b, 9630014M24Rik, Wdr20, Larp7, Dkk1, Ccdc92b, Plk3, Ppp1r1a, Zfp36l1, St6galnac2, Basp1, Hic1,
Pdgfc, A730049H05Rik, Twsg1, Vegfc, Trh, Cga, Lta, Tgfbr3, Gm867, Galnt12, Cacna2d1, Jup, Agpat5, Smarce1, Dgka, Hivep2, Cimip3, Cidea, Hesx1, Pitx1, Sf3a1, AI507495, Mir346, Sall4, Ccpg1,
Fam120c, Pamr1, BC020023, Thbs2, Enoph1, Aqp11, Hoxb13, Adgra2, Vrtn, Uhrf2, Scd2, Amd2, Slc16a9, Styxl2, Lrrtm3, Ninj1, Cd47, H1f5, Rragc, Pth2r, Deptor, Tpd52, Casq2, Anxa11, Itga1,
Ccdc38, Jarid2, Timp4, Wif1, Rbbp7, Cort, Pelo, Klf2, Zfp607a, Sms, Pitx3, Tbx21, Igf2bp1, Zfp91, AK122525, Rap2a, H2bc22, Ydjc, H3c10, Arl3, Frmd6, Fzd8, Mycn, Bambi, Gja1,
Hinfp, Agtrap, Mllt6, Slc5a1, Dennd6b, Kitl, Chd1, Tagln3, Usp19, Mir9-2hg, Pef1, Slc27a2, Ppp2r5b, Dlat, Galnt1, BC024991, Noct, Cltb, Irgm1, Lsm2, Rmnd5b, Mbtps2, Zfp36l3, Map4, Itm2a,
Zfp57, Rax, Uba3, Lpp, Pde9a, Wsb2, Dll1, Grsf1, Upp1, Vim, Nodal, Grpel2, Snapc5, 41155, Slc17a5, Chst2, Gnpnat1, Il6st, Pgap6, Ube2d1, Pdlim1, Pycr1, Smarcd1, Smc6, Tdh,
Phf10, Atxn3, Etv5, Mnt, Atp1b2, Txnip, Cpsf4l, F930015N05Rik, Cuedc1, Btn2a2, Rubcn, Adamtsl5, Pax9, Pax6, Aebp2, Ogt, Slit1, Tmem132e, D930048N14Rik, Il17d, D630039A03Rik, Fam81a, Pigt, Ralgps2, Ccdc187,
Dnajb6, Slco4c1, Pdha1, BC050210, Ehmt2, Ppp1r10, P2rx5, Zic5, Rnf126, Fgfbp1, Trim25, Slc26a9, Slc26a8, Slc39a14, Dmc1, H3f3b, Cd109, Usp29, Syne1, Foxd4, Klf9, Epb41l4a, Faim, Rerg, Arl6ip1,
Or3a10, Rtn4rl1, Rbm14, Tcea1, Gatad2a, Porcn, Ankle2, Mphosph8, Akip1, Il17rd, Commd3, Pou5f1, Triobp, Fbxo32, Tapbp, Fbxo5, Daxx, Pdcd2, Lmx1b, Nostrin, Itga9, Emb, Fgf5, Ddit4, Pkm,
Pcbp4, Rps10, Aipl1, Hlf, H1f2, Sqstm1, Tcim, Dmtn, BC050840, Arpp21, Xrn2, Spred1, Ptch1, Cd37, Sdc1, Trabd, G2e3, Socs2, Slc6a7, Dido1, Thpo, Cul2, Samd4b, Nrsn1, Nkx2-2,
Slc7a7, Abca8b, MGC99845, Ankrd10, G6pc2, Lrrn2, Kctd3, Map4k4, Cd38, Klf6, Enpp3
